GO term: proteasome storage granule
Species: Canis lupus familiaris
Database: Gene Ontology annotations
Description: An aggregation of proteasome core protease (CP) and regulatory particle (RP) complexes that localizes in the cytoplasm as dot-like structures when cells are in a quiescent state.
Identifier: GO:0034515
Parent terms: is a intracellular membraneless organelle; part of cytoplasm
Aspect: cellular component
Evidence codes: IBA biological aspect of ancestor; IEA electronic annotation

Genes annotated directly (2):
- PSMD1 (proteasome 26S subunit, non-ATPase 1): is active in, IBA | located in, IEA
- PSMD2 (proteasome 26S subunit ubiquitin receptor, non-ATPase 2): is active in, IBA | located in, IEA
